Organism: Gallus gallus
Source: Gene Ontology annotations
Aspect: cellular component
Evidence codes: IDA direct assay; IEA electronic annotation

Genes annotated directly (1):
- AGRN (agrin): is active in, IDA PMID:10594644

Genes annotated directly: is active in, IEA (7):
- CACNB2 (calcium voltage-gated channel auxiliary subunit beta 2)
- CLTC (clathrin heavy chain)
- CPLX3 (complexin 3)
- CTBP2 (C-terminal binding protein 2)
- EGFLAM (EGF like, fibronectin type III and laminin G domains)
- HSPA8 (heat shock protein family A (Hsp70) member 8)
- PACSIN1 (protein kinase C and casein kinase substrate in neurons 1)

GO term: photoreceptor ribbon synapse
A ribbon synapse between a retinal photoreceptor cell (rod or cone) and a retinal bipolar cell. These contain a plate-like synaptic ribbon.
Identifier: GO:0098684
Parent terms: is a ribbon synapse
